# AHSA1

Organism: Homo sapiens
Source: miEAA, NPInter mature

microRNAs (53):
- hsa-miR-548p
- hsa-miR-33a-3p
- hsa-miR-874-3p
- hsa-miR-338-3p
- hsa-miR-374b-3p
- hsa-miR-570-3p
- hsa-miR-4311
- hsa-miR-190a-5p
- hsa-miR-2053
- hsa-miR-146a-3p
- hsa-miR-193b-3p
- hsa-miR-4290
- hsa-miR-448
- hsa-miR-4307
- hsa-miR-155-3p
- hsa-miR-3202
- hsa-miR-503-3p
- hsa-miR-499a-3p
- hsa-miR-5195-3p
- hsa-miR-3163
- hsa-miR-493-5p
- hsa-miR-922
- hsa-miR-642a-5p
- hsa-miR-3190-5p
- hsa-miR-539-5p
- hsa-miR-32-3p
- hsa-miR-944
- hsa-miR-583
- hsa-miR-1912-3p
- hsa-miR-1321
- hsa-miR-3139
- hsa-miR-409-5p
- hsa-miR-129-5p
- hsa-miR-493-3p
- hsa-miR-129-2-3p
- hsa-miR-371a-3p
- hsa-miR-567
- hsa-miR-145-3p
- hsa-miR-466
- hsa-miR-302c-3p
- hsa-miR-28-3p
- hsa-miR-708-3p
- hsa-miR-532-3p
- hsa-miR-3123
- hsa-miR-149-3p
- hsa-miR-365a-3p
- hsa-miR-339-5p
- hsa-miR-1276
- hsa-miR-190b-5p
- hsa-miR-302f
- hsa-miR-223-3p
- hsa-miR-590-3p
- hsa-miR-365b-3p
